Set: HYDROCORTISONE BUTYRATE
Species: Homo sapiens
Database: Harmonizome dataset DGIdb Drug Targets 2026
Link: https://dgidb.org/results?searchType=drug&searchTerms=HYDROCORTISONE BUTYRATE
Set type: drug
Association: protein-drug associations by data aggregation and curation
Measurement: association by data aggregation

Genes (38):
- DEFA1 (defensin alpha 1)
- GPR33 (G protein-coupled receptor 33)
- HSD11B2 (hydroxysteroid 11-beta dehydrogenase 2)
- HAS3 (hyaluronan synthase 3)
- TSC22D3 (TSC22 domain family member 3)
- JAG1 (jagged canonical Notch ligand 1)
- PC (pyruvate carboxylase)
- ARNT (aryl hydrocarbon receptor nuclear translocator)
- GAL (galanin and GMAP prepropeptide)
- ATF5 (activating transcription factor 5)
- SMAD2 (SMAD family member 2)
- ITGAM (integrin subunit alpha M)
- NOTCH1 (notch receptor 1)
- NPPC (natriuretic peptide C)
- CCL17 (C-C motif chemokine ligand 17)
- SFTPA1 (surfactant protein A1)
- NR5A1 (nuclear receptor subfamily 5 group A member 1)
- PTPRC (protein tyrosine phosphatase receptor type C)
- AGT (angiotensinogen)
- ADA (adenosine deaminase)
- APOB (apolipoprotein B)
- MMP1 (matrix metallopeptidase 1)
- F9 (coagulation factor IX)
- ANXA1 (annexin A1)
- PLAU (plasminogen activator, urokinase)
- TYMS (thymidylate synthetase)
- IL1B (interleukin 1 beta)
- TGFB1 (transforming growth factor beta 1)
- NR3C1 (nuclear receptor subfamily 3 group C member 1)
- NR3C2 (nuclear receptor subfamily 3 group C member 2)
- NFKB1 (nuclear factor kappa B subunit 1)
- ERBB2 (erb-b2 receptor tyrosine kinase 2)
- ABCB1 (ATP binding cassette subfamily B member 1)
- NFE2L2 (NFE2 like bZIP transcription factor 2)
- AR (androgen receptor)
- HIF1A (hypoxia inducible factor 1 subunit alpha)
- VDR (vitamin D receptor)
- HSD17B10 (hydroxysteroid 17-beta dehydrogenase 10)
